glial cell-derived neurotrophic factor receptor activity
Xenopus tropicalis, Gene Ontology annotations

Combining with glial cell line-derived neurotrophic factor and transmitting the signal from one side of the membrane to the other to initiate a change in cell activity.

Identifier: GO:0016167
Synonyms: GDNF receptor activity; glial cell line-derived neurotrophic factor receptor activity
Parent terms: is a cytokine receptor activity
Aspect: molecular function
Evidence codes: IBA biological aspect of ancestor

Genes annotated directly (2):
- gfra4 (GDNF family receptor alpha 4): enables, IBA
- gfra2 (GDNF family receptor alpha 2): enables, IBA
